Gene list: Paranoid Schizophrenia
Species: Homo sapiens
Database: Enrichr library DisGeNET
Set type: genes associated with a disease
Resource: https://www.disgenet.org

Genes (35):
- TPH2 (tryptophan hydroxylase 2)
- MAOA (monoamine oxidase A)
- CALR (calreticulin)
- YWHAZ (tyrosine 3-monooxygenase/tryptophan 5-monooxygenase activation protein zeta)
- PAX6 (paired box 6)
- RELN (reelin)
- TNFRSF1B (TNF receptor superfamily member 1B)
- CYP2B6 (cytochrome P450 family 2 subfamily B member 6)
- DDC (dopa decarboxylase)
- CNR1 (cannabinoid receptor 1)
- HSPA1L (heat shock protein family A (Hsp70) member 1 like)
- IL6 (interleukin 6)
- TH (tyrosine hydroxylase)
- IL2 (interleukin 2)
- HLA-DRB4 (major histocompatibility complex, class II, DR beta 4)
- DPYSL2 (dihydropyrimidinase like 2)
- TERT (telomerase reverse transcriptase)
- HSPA1B (heat shock protein family A (Hsp70) member 1B)
- CCKAR (cholecystokinin A receptor)
- TNF (tumor necrosis factor)
- MIAT (myocardial infarction associated transcript)
- TPH1 (tryptophan hydroxylase 1)
- HLA-A (major histocompatibility complex, class I, A)
- HSPA1A (heat shock protein family A (Hsp70) member 1A)
- BDNF (brain derived neurotrophic factor)
- ALDH3B1 (aldehyde dehydrogenase 3 family member B1)
- IL4 (interleukin 4)
- DRP2 (dystrophin related protein 2)
- NTRK2 (neurotrophic receptor tyrosine kinase 2)
- CYP1A2 (cytochrome P450 family 1 subfamily A member 2)
- IL1RN (interleukin 1 receptor antagonist)
- S100B (S100 calcium binding protein B)
- COMT (catechol-O-methyltransferase)
- CCL2 (C-C motif chemokine ligand 2)
- IFNG (interferon gamma)
